Phenotype: viable vegetative cell population (part 10 of 16)
Species: Schizosaccharomyces pombe
Database: PomBase single-locus phenotype annotations
Description: A cell population phenotype in which cells in the population are viable in the vegetative growth phase of the life cycle.
Identifier: FYPO:0002060
Synonyms: viable cell population during vegetative growth
Parent terms: is a viable cell population
Child terms with annotated genes: slow vegetative cell population growth (453); decreased vegetative cell population growth (2666); normal vegetative cell population growth (1243); normal vegetative cell population growth rate (105)
Further genes annotated only to more specific terms: 364

Genes whose perturbation gives this phenotype, continued:
- mug112: mug112delta (deletion, microscopy) PMID:20473289; mug112delta (deletion, microscopy) PMID:23697806
- SPOM_SPAC5H10.10: SPAC5H10.10delta (deletion, microscopy) PMID:20473289; SPAC5H10.10delta (deletion, microscopy) PMID:23697806
- rpl3801 (60S ribosomal protein eL38): rpl3801delta (deletion, microscopy) PMID:20473289; rpl3801delta (deletion, microscopy) PMID:23697806
- rpl901 (60S ribosomal protein L9): rpl901delta (deletion, microscopy) PMID:20473289; rpl901delta (deletion, microscopy) PMID:23697806
- saf4: saf4delta (deletion, microscopy) PMID:20473289; saf4delta (deletion, microscopy) PMID:23697806
- naa15: naa15delta (deletion, microscopy) PMID:20473289; naa15delta (deletion, microscopy) PMID:23697806
- hhf2: hhf2delta (deletion, microscopy) PMID:20473289; hhf2delta (deletion, microscopy) PMID:23697806
- SPOM_SPAC27E2.12: SPAC27E2.12delta (deletion, cell growth assay) PMID:20519959; SPAC27E2.12delta (deletion, cell growth assay) PMID:27168121
- mde5: mde5delta (deletion, microscopy) PMID:20473289; mde5delta (deletion, microscopy) PMID:23697806
- pos5: pos5delta (deletion, microscopy) PMID:20473289
- apl1: apl1delta (deletion, microscopy) PMID:20473289; apl1delta (deletion, microscopy) PMID:23697806
- cut14 (condensin complex SMC subunit Smc2): cut14-208 (amino_acid_mutation, Not assayed or wild type, cell growth assay) PMID:7957061
- ect1: ect1delta (deletion, microscopy) PMID:20473289; ect1delta (deletion, microscopy) PMID:23697806
- nat10: nat10delta (deletion, microscopy) PMID:20473289; nat10delta (deletion, microscopy) PMID:23697806
- mhf1: mhf1delta (deletion, microscopy) PMID:20473289; mhf1delta (deletion, microscopy) PMID:23697806
- obr1: obr1delta (deletion, microscopy) PMID:20473289; obr1delta (deletion, microscopy) PMID:23697806
- sck1: sck1delta (deletion, microscopy) PMID:20473289; sck1delta (deletion, microscopy) PMID:23697806
- kpa1: kpa1delta (deletion, microscopy) PMID:20473289; kpa1delta (deletion, microscopy) PMID:23697806
- SPOM_SPAC24B11.07C: SPAC24B11.07cdelta (deletion, microscopy) PMID:20473289; SPAC24B11.07cdelta (deletion, microscopy) PMID:23697806
- zng1: zng1delta (deletion, microscopy) PMID:20473289; zng1delta (deletion, microscopy) PMID:23697806
- mrpl44: mrpl44delta (deletion, microscopy) PMID:20473289; mrpl44delta (deletion, microscopy) PMID:23697806
- dad5: dad5delta (deletion, microscopy) PMID:20473289; dad5delta (deletion, microscopy) PMID:23697806
- SPOM_SPAC1952.08C: SPAC1952.08cdelta (deletion, microscopy) PMID:20473289; SPAC1952.08cdelta (deletion, microscopy) PMID:23697806
- tup11: tup11delta (deletion, microscopy) PMID:20473289; tup11delta (deletion, microscopy) PMID:23697806; tup11delta (deletion, cell growth assay) PMID:27168121
- mug163: mug163delta (deletion, microscopy) PMID:20473289; mug163delta (deletion, microscopy) PMID:23697806
- abh1: abh1delta (deletion, microscopy) PMID:20473289; abh1delta (deletion, microscopy) PMID:23697806; abh1delta (deletion, cell growth assay) PMID:12618370
- mkt1: mkt1delta (deletion, microscopy) PMID:20473289; mkt1delta (deletion, microscopy) PMID:23697806
- uvi31: uvi31delta (deletion, microscopy) PMID:20473289; uvi31delta (deletion, microscopy) PMID:23697806
- hrk1: hrk1delta (deletion, microscopy) PMID:20473289; hrk1delta (deletion, microscopy) PMID:23697806
- egd2: egd2delta (deletion, microscopy) PMID:20473289; egd2delta (deletion, microscopy) PMID:23697806; egd2delta (deletion, cell growth assay) PMID:17211518
- vps10: vps10delta (deletion, microscopy) PMID:20473289; vps10delta (deletion, microscopy) PMID:23697806
- cor1: cor1delta (deletion, microscopy) PMID:20473289; cor1delta (deletion, microscopy) PMID:23697806
- sds21: sds21delta (deletion, microscopy) PMID:20473289; sds21delta (deletion, microscopy) PMID:23697806
- exo5: exo5delta (deletion, microscopy) PMID:20473289; exo5delta (deletion, microscopy) PMID:23697806; exo5delta (deletion, cell growth assay) PMID:31563844
- klp6: klp6delta (deletion, microscopy) PMID:20473289; klp6delta (deletion, microscopy) PMID:23697806; klp6delta (deletion, cell growth assay) PMID:12618370; 2 more
- mgr2: mgr2delta (deletion, microscopy) PMID:20473289; mgr2delta (deletion, microscopy) PMID:23697806
- mug30: mug30delta (deletion, microscopy) PMID:20473289; mug30delta (deletion, microscopy) PMID:23697806
- pso2: pso2delta (deletion, microscopy) PMID:20473289; pso2delta (deletion, microscopy) PMID:23697806
- acl4: acl4delta (deletion, microscopy) PMID:20473289; acl4delta (deletion, microscopy) PMID:23697806
- SPOM_SPBC359.01: SPBC359.01delta (deletion, microscopy) PMID:20473289; SPBC359.01delta (deletion, microscopy) PMID:23697806
- yap18: yap18delta (deletion, microscopy) PMID:20473289; yap18delta (deletion, microscopy) PMID:23697806
- pma2: pma2delta (deletion, microscopy) PMID:20473289; pma2delta (deletion, microscopy) PMID:23697806
- SPOM_SPBC530.11C: SPBC530.11cdelta (deletion, microscopy) PMID:20473289; SPBC530.11cdelta (deletion, microscopy) PMID:23697806
- SPOM_SPAC10F6.14C: SPAC10F6.14cdelta (deletion, microscopy) PMID:20473289; SPAC10F6.14cdelta (deletion, microscopy) PMID:23697806; SPAC10F6.14cdelta (deletion, cell growth assay) PMID:15797925
- SPOM_SPAC24H6.08: SPAC24H6.08delta (deletion, microscopy) PMID:20473289; SPAC24H6.08delta (deletion, microscopy) PMID:23697806
- SPOM_SPAP27G11.14C: SPAP27G11.14cdelta (deletion, microscopy) PMID:20473289; SPAP27G11.14cdelta (deletion, microscopy) PMID:23697806
- yme1: yme1delta (deletion, microscopy) PMID:20473289; yme1delta (deletion, microscopy) PMID:23697806
- any2: any2delta (deletion, microscopy) PMID:20473289; any2delta (deletion, microscopy) PMID:23697806
- SPOM_SPCC320.08: qtp1delta (deletion, microscopy) PMID:20473289; qtp1delta (deletion, microscopy) PMID:23697806
- trx2: trx2delta (deletion, microscopy) PMID:20473289; trx2delta (deletion, microscopy) PMID:23697806
- SPOM_SPCC645.12C: SPCC645.12cdelta (deletion, microscopy) PMID:20473289; SPCC645.12cdelta (deletion, microscopy) PMID:23697806
- psi1: psi1delta (deletion, microscopy) PMID:20473289; psi1delta (deletion, microscopy) PMID:23697806
- mug95: mug95delta (deletion, microscopy) PMID:20473289; mug95delta (deletion, microscopy) PMID:23697806
- cdr1: cdr1delta (deletion, microscopy) PMID:20473289; cdr1delta (deletion, microscopy) PMID:23697806; cdr1+ (wild_type, Overexpression, cell growth assay) PMID:2004705
- atp11: atp11delta (deletion, microscopy) PMID:20473289; atp11delta (deletion, microscopy) PMID:23697806
- ccr4: ccr4delta (deletion, microscopy) PMID:20473289; ccr4delta (deletion, microscopy) PMID:23697806
- mak2: mak2delta (deletion, microscopy) PMID:20473289; mak2delta (deletion, microscopy) PMID:23697806
- SPOM_SPBC21B10.08C: SPBC21B10.08cdelta (deletion, microscopy) PMID:20473289; SPBC21B10.08cdelta (deletion, microscopy) PMID:23697806
- dis1: dis1delta (deletion, microscopy) PMID:20473289; dis1delta (deletion, microscopy) PMID:23697806; dis1delta (deletion, cell growth assay) PMID:7628693; 2 more
- swd22: swd22delta (deletion, microscopy) PMID:20473289; swd22delta (deletion, microscopy) PMID:23697806; swd22delta (deletion, cell growth assay) PMID:25392932
- SPOM_SPCP31B10.02: SPCP31B10.02delta (deletion, microscopy) PMID:20473289; SPCP31B10.02delta (deletion, microscopy) PMID:23697806
- cdc42: cdc42-T17N (amino_acid_mutation, Not assayed or wild type, cell growth assay) PMID:10593886; cdc42-T17N (amino_acid_mutation, Overexpression, cell growth assay) PMID:8846783; cdc42-Q61L (amino_acid_mutation, Overexpression, cell growth assay) PMID:8846783; 1 more
- bio2: bio2delta (deletion, microscopy) PMID:20473289; bio2delta (deletion, microscopy) PMID:23697806
- grp2: grp2delta (deletion, microscopy) PMID:20473289; grp2delta (deletion, microscopy) PMID:23697806
- nus1: nus1delta (deletion, microscopy) PMID:20473289; nus1delta (deletion, microscopy) PMID:23697806
- ght6: ght6delta (deletion, microscopy) PMID:20473289; ght6delta (deletion, microscopy) PMID:23697806
- hhp1 (serine/threonine protein kinase (CK1 family) Hhp1): hhp1delta (deletion, microscopy) PMID:20473289; hhp1delta (deletion, microscopy) PMID:23697806
- rnf170: rnf170delta (deletion, microscopy) PMID:20473289; rnf170delta (deletion, microscopy) PMID:23697806
- fab1: fab1delta (deletion, microscopy) PMID:20473289; fab1delta (deletion, microscopy) PMID:23697806
- SPOM_SPAC29B12.13: SPAC29B12.13delta (deletion, microscopy) PMID:20473289; SPAC29B12.13delta (deletion, microscopy) PMID:23697806
- pdx3: pdx3delta (deletion, microscopy) PMID:20473289; pdx3delta (deletion, microscopy) PMID:23697806
- spn2: spn2delta (deletion, microscopy) PMID:20473289; spn2delta (deletion, microscopy) PMID:23697806; spn2delta (deletion, microscopy) PMID:15385632; 1 more
- SPOM_SPBC12D12.05C: SPBC12D12.05cdelta (deletion, microscopy) PMID:20473289; SPBC12D12.05cdelta (deletion, microscopy) PMID:23697806; SPBC12D12.05cdelta (deletion, cell growth assay) PMID:27168121
- pfd4: pfd4delta (deletion, microscopy) PMID:20473289; pfd4delta (deletion, microscopy) PMID:23697806
- spn1: spn1delta (deletion, microscopy) PMID:20473289; spn1delta (deletion, microscopy) PMID:23697806; spn1delta (deletion, microscopy) PMID:15385632; 1 more
- yam8: yam8delta (deletion, microscopy) PMID:20473289; yam8delta (deletion, microscopy) PMID:23697806; yam8delta (deletion, cell growth assay) PMID:16615890
- frg1: frg1delta (deletion, microscopy) PMID:20473289; frg1delta (deletion, microscopy) PMID:23697806; frg1delta (deletion, cell growth assay) PMID:12618370
- otg3: otg3delta (deletion, microscopy) PMID:20473289; otg3delta (deletion, microscopy) PMID:23697806
- erv29: erv29delta (deletion, microscopy) PMID:20473289; erv29delta (deletion, microscopy) PMID:23697806
- trm402: trm402delta (deletion, microscopy) PMID:20473289; trm402delta (deletion, microscopy) PMID:23697806
- tom7: tom7delta (deletion, microscopy) PMID:20473289; tom7delta (deletion, microscopy) PMID:23697806
- spk1: spk1delta (deletion, microscopy) PMID:20473289; spk1delta (deletion, microscopy) PMID:23697806
- ure6: ure6delta (deletion, microscopy) PMID:20473289; ure6delta (deletion, microscopy) PMID:23697806
- yar1: yar1delta (deletion, microscopy) PMID:20473289; yar1delta (deletion, microscopy) PMID:23697806
- SPOM_SPAPB18E9.04C: SPAPB18E9.04cdelta (deletion, microscopy) PMID:20473289; SPAPB18E9.04cdelta (deletion, microscopy) PMID:23697806
- cha4: cha4delta (deletion, microscopy) PMID:20473289; cha4delta (deletion, microscopy) PMID:23697806
- rhp1602: rhp1602delta (deletion, microscopy) PMID:20473289; rhp1602delta (deletion, microscopy) PMID:23697806; rhp1602delta (deletion, cell growth assay) PMID:12618370
- toc1: toc1delta (deletion, microscopy) PMID:20473289; toc1delta (deletion, microscopy) PMID:23697806; toc1delta (deletion, cell growth assay) PMID:22976295
- gtr1: gtr1-S20L (amino_acid_mutation, Not assayed or wild type, cell growth assay) PMID:27227887
- mug170: mug170delta (deletion, microscopy) PMID:20473289; mug170delta (deletion, microscopy) PMID:23697806
- put2: put2delta (deletion, microscopy) PMID:20473289; put2delta (deletion, microscopy) PMID:23697806
- mal1 (maltase alpha-glucosidase Mal1): mal1delta (deletion, microscopy) PMID:20473289; mal1delta (deletion, microscopy) PMID:23697806
- iph1: iph1delta (deletion, microscopy) PMID:20473289; iph1delta (deletion, microscopy) PMID:23697806; iph1delta (deletion, cell growth assay) PMID:9450053
- rec15: rec15delta (deletion, microscopy) PMID:20473289; rec15delta (deletion, microscopy) PMID:23697806
- uvi15: uvi15delta (deletion, microscopy) PMID:20473289; uvi15delta (deletion, microscopy) PMID:23697806; uvi15delta (deletion, cell growth assay) PMID:12618370
- SPOM_SPBC23G7.10C: SPBC23G7.10cdelta (deletion, microscopy) PMID:20473289; SPBC23G7.10cdelta (deletion, microscopy) PMID:23697806
- rcr1: rcr1delta (deletion, microscopy) PMID:20473289; rcr1delta (deletion, microscopy) PMID:23697806
- ngg1: ngg1delta (deletion, microscopy) PMID:20473289; ngg1delta (deletion, microscopy) PMID:23697806; ngg1delta (deletion, cell growth assay) PMID:21642955
- swd1: swd1delta (deletion, microscopy) PMID:20473289; swd1delta (deletion, microscopy) PMID:23697806
- rhp42: rhp42delta (deletion, microscopy) PMID:20473289; rhp42delta (deletion, microscopy) PMID:23697806
- pof8: pof8delta (deletion, microscopy) PMID:20473289; pof8delta (deletion, microscopy) PMID:23697806
- spo12: spo12delta (deletion, microscopy) PMID:20473289; spo12delta (deletion, microscopy) PMID:23697806
- SPOM_SPCC306.07C (U3 snoRNP-associated Cic1/Utp30 family protein): SPCC306.07cdelta (deletion, microscopy) PMID:20473289; SPCC306.07cdelta (deletion, microscopy) PMID:23697806
- gst4: gst4delta (deletion, microscopy) PMID:20473289; gst4delta (deletion, microscopy) PMID:23697806
- hem2: hem2delta (deletion, microscopy) PMID:20473289; hem2delta (deletion, microscopy) PMID:23697806
- mug94: mug94delta (deletion, microscopy) PMID:20473289; mug94delta (deletion, microscopy) PMID:23697806
- sts5: orb4- (unknown, Not assayed or wild type, cell growth assay) PMID:8187760; sts5-7 (unknown, Not assayed or wild type, cell growth assay) PMID:8886983; sts5delta (deletion, microscopy) PMID:20473289; 2 more
- SPOM_SPBC651.07: SPBC651.07delta (deletion, microscopy) PMID:23697806
- wsc1: wsc1delta (deletion, microscopy) PMID:20473289; wsc1delta (deletion, microscopy) PMID:23697806
- SPOM_SPAC17H9.06C: SPAC17H9.06cdelta (deletion, microscopy) PMID:20473289; SPAC17H9.06cdelta (deletion, microscopy) PMID:23697806
- caa1: caa1delta (deletion, microscopy) PMID:20473289; caa1delta (deletion, microscopy) PMID:23697806
- spn5: spn5delta (deletion, microscopy) PMID:20473289; spn5delta (deletion, microscopy) PMID:23697806; spn5delta (deletion, cell growth assay) PMID:20123972
- SPOM_SPAC7D4.12C: SPAC7D4.12cdelta (deletion, microscopy) PMID:20473289; SPAC7D4.12cdelta (deletion, microscopy) PMID:23697806
- cbh1: cbh1delta (deletion, microscopy) PMID:20473289; cbh1delta (deletion, microscopy) PMID:23697806
- rec8: rec8delta (deletion, microscopy) PMID:20473289; rec8delta (deletion, microscopy) PMID:23697806
- put1: put1delta (deletion, microscopy) PMID:20473289; put1delta (deletion, microscopy) PMID:23697806
- rpp103: rpp103delta (deletion, microscopy) PMID:20473289; rpp103delta (deletion, microscopy) PMID:23697806; rpp103delta (deletion, cell growth assay) PMID:27168121
- nit1: nit1delta (deletion, microscopy) PMID:20473289; nit1delta (deletion, microscopy) PMID:23697806
- ctt1: ctt1delta (deletion, microscopy) PMID:20473289; ctt1delta (deletion, microscopy) PMID:23697806
- cam2: cam2delta (deletion, microscopy) PMID:20473289; cam2delta (deletion, microscopy) PMID:23697806; cam2delta (deletion, cell growth assay) PMID:21693583
- SPOM_SPAC6F6.11C: SPAC6F6.11cdelta (deletion, microscopy) PMID:20473289; SPAC6F6.11cdelta (deletion, microscopy) PMID:23697806
- air1: air1delta (deletion, microscopy) PMID:20473289; air1delta (deletion, microscopy) PMID:23697806
- meu17 (glucan-alpha-1,4-glucosidase): meu17delta (deletion, microscopy) PMID:20473289; meu17delta (deletion, microscopy) PMID:23697806; meu17delta (deletion, cell growth assay) PMID:15797925
- cuf1: cuf1delta (deletion, microscopy) PMID:20473289; cuf1delta (deletion, microscopy) PMID:23697806
- sst2: sst2delta (deletion, microscopy) PMID:20473289; sst2delta (deletion, microscopy) PMID:23697806
- ish1: ish1delta (deletion, microscopy) PMID:20473289; ish1delta (deletion, microscopy) PMID:23697806; ish1delta (deletion, cell growth assay) PMID:11751918
- nup60: nup60delta (deletion, microscopy) PMID:20473289; nup60delta (deletion, microscopy) PMID:23697806; nup60delta (deletion, cell growth assay) PMID:24637836
- pop1: pop1delta (deletion, microscopy) PMID:20473289; pop1delta (deletion, microscopy) PMID:23697806; pop1delta (deletion, cell growth assay) PMID:9472077
- tea4 (tip elongation aberrant protein Tea4): tea4delta (deletion, microscopy) PMID:20473289; tea4delta (deletion, microscopy) PMID:23697806
- mxr2: mxr2delta (deletion, microscopy) PMID:20473289; mxr2delta (deletion, microscopy) PMID:23697806
- rpn1301 (proteasome regulatory subunit rpn1301): rpn1301delta (deletion, microscopy) PMID:20473289; rpn1301delta (deletion, microscopy) PMID:23697806; rpn1301delta (deletion, cell growth assay) PMID:12618370
- rpn501: rpn501delta (deletion, microscopy) PMID:20473289; rpn501delta (deletion, microscopy) PMID:23697806
- SPOM_SPCC191.06: SPCC191.06delta (deletion, microscopy) PMID:20473289; SPCC191.06delta (deletion, microscopy) PMID:23697806
- meu34: meu34delta (deletion, microscopy) PMID:20473289; meu34delta (deletion, microscopy) PMID:23697806
- omh5: omh5delta (deletion, microscopy) PMID:20473289; omh5delta (deletion, microscopy) PMID:23697806
- SPOM_SPBPB8B6.05C: SPBPB8B6.05cdelta (deletion, microscopy) PMID:20473289; SPBPB8B6.05cdelta (deletion, microscopy) PMID:23697806
- gpt1: gpt1delta (deletion, microscopy) PMID:20473289; gpt1delta (deletion, microscopy) PMID:23697806
- vps36: vps36delta (deletion, microscopy) PMID:20473289; vps36delta (deletion, microscopy) PMID:23697806
- myo52: myo52delta (deletion, microscopy) PMID:20473289; myo52delta (deletion, microscopy) PMID:23697806
- upf3 (protein upf3): upf3delta (deletion, microscopy) PMID:20473289; upf3delta (deletion, microscopy) PMID:23697806
- SPOM_SPCC1739.01: SPCC1739.01delta (deletion, microscopy) PMID:20473289; SPCC1739.01delta (deletion, microscopy) PMID:23697806
- ice2: ice2delta (deletion, microscopy) PMID:20473289; ice2delta (deletion, microscopy) PMID:23697806
- rpl3702: rpl3702delta (deletion, microscopy) PMID:20473289; rpl3702delta (deletion, microscopy) PMID:23697806
- SPOM_SPAC4G9.19: SPAC4G9.19delta (deletion, microscopy) PMID:20473289; SPAC4G9.19delta (deletion, microscopy) PMID:23697806
- sea2: sea2delta (deletion, microscopy) PMID:20473289; sea2delta (deletion, microscopy) PMID:23697806
- atd2: atd2delta (deletion, microscopy) PMID:20473289; atd2delta (deletion, microscopy) PMID:23697806
- gmh6: gmh6delta (deletion, microscopy) PMID:20473289; gmh6delta (deletion, microscopy) PMID:23697806
- red1: red1delta (deletion, microscopy) PMID:20473289; red1delta (deletion, microscopy) PMID:23697806
- adn3: adn3delta (deletion, microscopy) PMID:20473289; adn3delta (deletion, microscopy) PMID:23697806
- dcr1: dcr1delta (deletion, microscopy) PMID:20473289; dcr1delta (deletion, microscopy) PMID:23697806
- meu26: meu26delta (deletion, microscopy) PMID:20473289; meu26delta (deletion, microscopy) PMID:23697806; meu26delta (deletion, cell growth assay) PMID:16615890
- cyp4: cyp4delta (deletion, microscopy) PMID:20473289; cyp4delta (deletion, microscopy) PMID:23697806
- glm1: glm1delta (deletion, microscopy) PMID:20473289; glm1delta (deletion, microscopy) PMID:23697806
- mts4: mts4-1 (unknown, Not assayed or wild type, cell growth assay) PMID:12615927
- pha2: pha2delta (deletion, microscopy) PMID:20473289; pha2delta (deletion, microscopy) PMID:23697806
- SPOM_SPCC320.05: sul3delta (deletion, microscopy) PMID:20473289; sul3delta (deletion, microscopy) PMID:23697806
- ste24: ste24delta (deletion, microscopy) PMID:20473289; ste24delta (deletion, microscopy) PMID:23697806
- qcr9: qcr9delta (deletion, microscopy) PMID:20473289; qcr9delta (deletion, microscopy) PMID:23697806
- pil2: pil2delta (deletion, microscopy) PMID:20473289; pil2delta (deletion, microscopy) PMID:23697806
- skb5: skb5delta (deletion, microscopy) PMID:20473289; skb5delta (deletion, microscopy) PMID:23697806; skb5delta (deletion, cell growth assay) PMID:10593886; 1 more
- did4: did4delta (deletion, microscopy) PMID:20473289; did4delta (deletion, microscopy) PMID:23697806
- SPOM_SPAC23H3.12C (hydrogen/potassium transport protein): SPAC23H3.12cdelta (deletion, microscopy) PMID:20473289; SPAC23H3.12cdelta (deletion, microscopy) PMID:23697806
- rpl44: rpl44delta (deletion, microscopy) PMID:20473289; rpl44delta (deletion, microscopy) PMID:23697806
- SPOM_SPAC9.06C (5'-methylthioribulose-1-phosphate dehydratase): mta3delta (deletion, microscopy) PMID:20473289; mta3delta (deletion, microscopy) PMID:23697806
- sim3: sim3delta (deletion, microscopy) PMID:20473289; sim3delta (deletion, microscopy) PMID:23697806
- SPOM_SPBC3E7.09: SPBC3E7.09delta (deletion, microscopy) PMID:20473289; SPBC3E7.09delta (deletion, microscopy) PMID:23697806
- ubp1: ubp1delta (deletion, microscopy) PMID:20473289; ubp1delta (deletion, microscopy) PMID:23697806; ubp1delta (deletion, cell growth assay) PMID:27168121
- rpl26: rpl26delta (deletion, microscopy) PMID:20473289; rpl26delta (deletion, microscopy) PMID:23697806
- rpl3703: rpl3703delta (deletion, microscopy) PMID:20473289; rpl3703delta (deletion, microscopy) PMID:23697806
- gap1: gap1delta (deletion, microscopy) PMID:20473289; gap1delta (deletion, microscopy) PMID:23697806; gap1delta (deletion, cell growth assay) PMID:27168121
- osr2 (potassium channel subunit): osr2delta (deletion, microscopy) PMID:20473289; osr2delta (deletion, microscopy) PMID:23697806
- reb1 (RNA polymerase I transcription termination factor/ RNA polymerase II transcription factor Reb1): reb1delta (deletion, microscopy) PMID:20473289; reb1delta (deletion, microscopy) PMID:23697806
- SPOM_SPBC12C2.03C: SPBC12C2.03cdelta (deletion, microscopy) PMID:20473289; SPBC12C2.03cdelta (deletion, microscopy) PMID:23697806
- pfd1: pfd1delta (deletion, microscopy) PMID:20473289; pfd1delta (deletion, microscopy) PMID:23697806
- erp5: erp5delta (deletion, microscopy) PMID:20473289; erp5delta (deletion, microscopy) PMID:23697806
- ppk26: pan302delta (deletion, microscopy) PMID:20473289; pan302delta (deletion, microscopy) PMID:23697806
- qcr8 (ubiquinol--cytochrome-c reductase subunit Qcr8): qcr8delta (deletion, microscopy) PMID:20473289; qcr8delta (deletion, microscopy) PMID:23697806
- sbh1: sbh1delta (deletion, microscopy) PMID:20473289; sbh1delta (deletion, microscopy) PMID:23697806
- saf1: saf1delta (deletion, microscopy) PMID:20473289; saf1delta (deletion, microscopy) PMID:23697806
- rcm1: rcm1delta (deletion, microscopy) PMID:20473289; rcm1delta (deletion, microscopy) PMID:23697806
- SPOM_SPCC794.06: SPCC794.06delta (deletion, microscopy) PMID:20473289; SPCC794.06delta (deletion, microscopy) PMID:23697806
- ppk14: ppk14delta (deletion, microscopy) PMID:20473289; ppk14delta (deletion, microscopy) PMID:23697806
- emr1: emr1delta (deletion, microscopy) PMID:20473289; emr1delta (deletion, microscopy) PMID:23697806
- psk1: psk1delta (deletion, microscopy) PMID:20473289; psk1delta (deletion, microscopy) PMID:23697806; psk1delta (deletion, cell growth assay) PMID:16615890
- hrb1: hrb1delta (deletion, microscopy) PMID:20473289; hrb1delta (deletion, microscopy) PMID:23697806
- atp12 (F1-ATPase chaperone Atp12): atp12delta (deletion, microscopy) PMID:20473289; atp12delta (deletion, microscopy) PMID:23697806
- pep7: pep7delta (deletion, microscopy) PMID:20473289; pep7delta (deletion, microscopy) PMID:23697806
- SPOM_SPBC32F12.07C: SPBC32F12.07cdelta (deletion, microscopy) PMID:20473289; SPBC32F12.07cdelta (deletion, microscopy) PMID:23697806
- zhf1: zhf1delta (deletion, microscopy) PMID:20473289; zhf1delta (deletion, microscopy) PMID:23697806
- trk1 (plasma membrane potassium ion transmembrane transporter Trk1): trk1delta (deletion, microscopy) PMID:20473289; trk1delta (deletion, microscopy) PMID:23697806; trk1delta (deletion, cell growth assay) PMID:10091581
- cfh2: cfh2delta (deletion, microscopy) PMID:20473289; cfh2delta (deletion, microscopy) PMID:23697806
- psg1: psg1delta (deletion, microscopy) PMID:20473289; psg1delta (deletion, microscopy) PMID:23697806
- SPOM_SPBPB2B2.18: SPBPB2B2.18delta (deletion, microscopy) PMID:20473289; SPBPB2B2.18delta (deletion, microscopy) PMID:23697806
- qcr7: qcr7delta (deletion, microscopy) PMID:20473289; qcr7delta (deletion, microscopy) PMID:23697806
- aah2: aah2delta (deletion, cell growth assay) PMID:20519959; aah2delta (deletion, cell growth assay) PMID:16751704
- mre11: mre11delta (deletion, microscopy) PMID:20473289; mre11delta (deletion, microscopy) PMID:23697806
- rps1001: rps1001delta (deletion, microscopy) PMID:20473289; rps1001delta (deletion, microscopy) PMID:23697806
- spp27: spp27delta (deletion, microscopy) PMID:20473289; spp27delta (deletion, microscopy) PMID:23697806
- cpp1: cpp1delta (deletion, microscopy) PMID:20473289; cpp1delta (deletion, microscopy) PMID:23697806
- SPOM_SPBC685.03: SPBC685.03delta (deletion, microscopy) PMID:20473289; SPBC685.03delta (deletion, microscopy) PMID:23697806
- SPOM_SPAC977.06: SPAC977.06delta (deletion, microscopy) PMID:23697806
- rpa34: rpa34delta (deletion, microscopy) PMID:20473289; rpa34delta (deletion, microscopy) PMID:23697806
- ptc4: ptc4delta (deletion, microscopy) PMID:20473289; ptc4delta (deletion, microscopy) PMID:23697806
- mei3 (meiosis inducing protein Mei3;protein Mei3): mei3delta (deletion, microscopy) PMID:20473289; mei3delta (deletion, microscopy) PMID:23697806
- edc1: edc1delta (deletion, microscopy) PMID:20473289; edc1delta (deletion, microscopy) PMID:23697806; edc1delta (deletion, cell growth assay) PMID:27168121
- dhc1: dhc1delta (deletion, microscopy) PMID:20473289; dhc1delta (deletion, microscopy) PMID:23697806
- apn1 (DNA-(apurinic or apyrimidinic site) lyase APN1): apn1delta (deletion, microscopy) PMID:20473289; apn1delta (deletion, microscopy) PMID:23697806
- SPOM_SPBC1683.02 (adenine/adenosine deaminase family protein): dea3delta (deletion, microscopy) PMID:20473289; dea3delta (deletion, microscopy) PMID:23697806
- vps4: vps4delta (deletion, microscopy) PMID:20473289; vps4delta (deletion, microscopy) PMID:23697806
- SPOM_SPCC126.12: SPCC126.12delta (deletion, microscopy) PMID:20473289; SPCC126.12delta (deletion, microscopy) PMID:23697806
- pus9 (tRNA pseudouridylate synthase): pus9delta (deletion, microscopy) PMID:20473289; pus9delta (deletion, microscopy) PMID:23697806
- gal7: gal7delta (deletion, microscopy) PMID:20473289; gal7delta (deletion, microscopy) PMID:23697806
- mri1: mri1delta (deletion, microscopy) PMID:20473289; mri1delta (deletion, microscopy) PMID:23697806
- mug27: mug27delta (deletion, microscopy) PMID:20473289; mug27delta (deletion, microscopy) PMID:23697806
- cue1: cue1delta (deletion, microscopy) PMID:20473289; cue1delta (deletion, microscopy) PMID:23697806; cue1delta (deletion, cell growth assay) PMID:27168121
- sep1: sep1+ (wild_type, Overexpression, cell growth assay) PMID:10491317; sep1delta (deletion, microscopy) PMID:20473289; sep1delta (deletion, microscopy) PMID:23697806; 1 more
- nep1: nep1delta (deletion, microscopy) PMID:20473289; nep1delta (deletion, microscopy) PMID:23697806
- SPOM_SPBC557.02C: SPBC557.02cdelta (deletion, microscopy) PMID:20473289; SPBC557.02cdelta (deletion, microscopy) PMID:23697806
- shk2: shk2+ (wild_type, Overexpression, cell growth assay) PMID:9660817; shk2delta (deletion, microscopy) PMID:20473289; shk2delta (deletion, microscopy) PMID:23697806; 2 more
- pbi2: pbi2delta (deletion, microscopy) PMID:20473289; pbi2delta (deletion, microscopy) PMID:23697806
- prw1: prw1delta (deletion, microscopy) PMID:20473289; prw1delta (deletion, microscopy) PMID:23697806
- cdc15: cdc15-delta1-710 (partial_amino_acid_deletion, Not assayed or wild type, cell growth assay) PMID:31509478; cdc15-C5 (nucleotide_mutation, Not assayed or wild type, cell growth assay) PMID:9649519; cdc15-140 (unknown, Not assayed or wild type, cell growth assay) PMID:18378776; 2 more
- spf1 (Set1C PHD finger subunit Spf1): spf1delta (deletion, microscopy) PMID:20473289; spf1delta (deletion, microscopy) PMID:23697806
- mib1: mib1delta (deletion, microscopy) PMID:20473289; mib1delta (deletion, microscopy) PMID:23697806
- SPOM_SPAC56F8.12: SPAC56F8.12delta (deletion, microscopy) PMID:20473289; SPAC56F8.12delta (deletion, microscopy) PMID:23697806
- paf1 (RNA polymerase II-associated Paf1 complex protein): paf1delta (deletion, microscopy) PMID:20473289; paf1delta (deletion, microscopy) PMID:23697806
- nem1: nem1delta (deletion, microscopy) PMID:20473289; nem1delta (deletion, microscopy) PMID:23697806
- alg12: alg12delta (deletion, microscopy) PMID:20473289; alg12delta (deletion, microscopy) PMID:23697806
- rpl502: rpl502delta (deletion, microscopy) PMID:20473289; rpl502delta (deletion, microscopy) PMID:23697806
- SPOM_SPCC23B6.02C: ecm1delta (deletion, microscopy) PMID:20473289; ecm1delta (deletion, microscopy) PMID:23697806
- amf1 (transporter Amf1): amf1delta (deletion, microscopy) PMID:20473289; amf1delta (deletion, microscopy) PMID:23697806
- ubc6: ubc6delta (deletion, microscopy) PMID:20473289; ubc6delta (deletion, microscopy) PMID:23697806
- mug93: mug93delta (deletion, microscopy) PMID:20473289; mug93delta (deletion, microscopy) PMID:23697806
- mtx1 (metaxin 1): mtx1delta (deletion, microscopy) PMID:20473289; mtx1delta (deletion, microscopy) PMID:23697806
- SPOM_SPAC186.07C: SPAC186.07cdelta (deletion, microscopy) PMID:20473289; SPAC186.07cdelta (deletion, microscopy) PMID:23697806
- rps1602: rps1602delta (deletion, microscopy) PMID:20473289; rps1602delta (deletion, microscopy) PMID:23697806
- SPOM_SPAC1039.03: SPAC1039.03delta (deletion, microscopy) PMID:20473289; SPAC1039.03delta (deletion, microscopy) PMID:23697806
- ptl2: ptl2delta (deletion, microscopy) PMID:20473289; ptl2delta (deletion, microscopy) PMID:23697806; ptl2delta (deletion, cell growth assay) PMID:22592553
